# pontocerebellar hypoplasia

Organism: Xenopus laevis
Source: Alliance of Genome Resources disease annotations
Evidence codes: IEA electronic annotation

A neurodegenerative disease that is characterized by underdevelopment of the pons and cerebellum.

Associated genes (2):
- prdm13.L (PR domain containing 13 L homeolog): implicated via orthology, IEA based on PRDM13 (Hsa)
- prdm13.S (PR domain containing 13 S homeolog): implicated via orthology, IEA based on PRDM13 (Hsa)

Further genes annotated to more specific terms (37):
chmp1a.L ppil1.L exosc1.L exosc9.L atad3a.S rars2.S slc25a46.L coasy.L cdc40.S tsen34.L slc25a46.S vps53.S vrk1.L minpp1.S chmp1a.S minpp1.L sepsecs.S clp1.L toe1.S cdc40.L pclo.S exosc8.S sepsecs.L vrk1.S exosc8.L
vps53.L exosc3.L pclo.L atad3a.L toe1.L tbc1d23.L ampd2.S tbc1d23.S vps51.S tsen15.S tsen54.L vps51.L

Identifier: DOID:0060264
Synonyms: congenital pontocerebellar hypoplasia; PCH; PONTONEOCEREBELLAR HYPOPLASIA
Parent terms: is a neurodegenerative disease; is a cerebellar disease
Child terms with annotated genes: pontocerebellar hypoplasia type 3 (2); pontocerebellar hypoplasia type 4 (1); pontocerebellar hypoplasia type 5 (1); pontocerebellar hypoplasia type 6 (1); pontocerebellar hypoplasia type 7 (2); pontocerebellar hypoplasia type 8 (2); pontocerebellar hypoplasia type 9 (1); pontocerebellar hypoplasia type 10 (1); neonatal lethal pontocerebellar hypoplasia, hypotonia, and respiratory insufficiency syndrome (2); pontocerebellar hypoplasia type 1 (9); pontocerebellar hypoplasia type 11 (2); pontocerebellar hypoplasia type 14 (1); pontocerebellar hypoplasia type 15 (2); pontocerebellar hypoplasia type 12 (1); pontocerebellar hypoplasia type 2 (7); pontocerebellar hypoplasia type 13 (2); pontocerebellar hypoplasia type 16 (2)
